microRNA set: regulation of microtubule polymerization (GO:0031113)
Species: Homo sapiens
Database: miEAA, GO Annotations indirect mature

microRNAs (284):
hsa-miR-608, hsa-miR-6802-5p, hsa-miR-1238-5p, hsa-miR-1266-5p, hsa-miR-520g-3p, hsa-miR-454-3p, hsa-miR-762, hsa-miR-214-3p, hsa-miR-125b-5p, hsa-miR-6503-5p, hsa-miR-615-3p, hsa-miR-4468, hsa-miR-8063, hsa-miR-6507-5p, hsa-miR-186-5p, hsa-miR-493-3p, hsa-miR-92b-3p, hsa-miR-3616-5p, hsa-miR-6794-5p, hsa-miR-6768-3p, hsa-miR-938, hsa-miR-8054, hsa-miR-1908-5p, hsa-miR-3152-3p, hsa-miR-16-5p,
hsa-miR-218-5p, hsa-miR-1236-5p, hsa-miR-1233-5p, hsa-miR-4722-5p, hsa-miR-19a-3p, hsa-miR-1295b-3p, hsa-miR-3184-5p, hsa-miR-103a-3p, hsa-miR-6822-5p, hsa-miR-211-3p, hsa-miR-573, hsa-miR-6747-5p, hsa-miR-7847-3p, hsa-miR-527, hsa-miR-301a-3p, hsa-miR-8084, hsa-miR-374c-5p, hsa-miR-1537-5p, hsa-miR-548c-3p, hsa-miR-676-3p, hsa-miR-3129-3p, hsa-miR-203a-3p, hsa-miR-455-5p, hsa-miR-484, hsa-miR-766-5p,
hsa-miR-4758-5p, hsa-miR-6778-5p, hsa-miR-2355-3p, hsa-miR-6854-5p, hsa-miR-30a-5p, hsa-miR-873-5p, hsa-miR-342-3p, hsa-miR-7854-3p, hsa-miR-15a-5p, hsa-miR-519c-3p, hsa-miR-6827-5p, hsa-miR-4664-5p, hsa-miR-548av-5p, hsa-miR-548ah-5p, hsa-miR-519b-3p, hsa-miR-423-5p, hsa-miR-106a-5p, hsa-miR-122-5p, hsa-miR-3911, hsa-miR-583, hsa-miR-4796-3p, hsa-miR-1199-5p, hsa-miR-663a, hsa-miR-4531, hsa-miR-4755-3p,
hsa-miR-548aw, hsa-miR-877-5p, hsa-miR-6745, hsa-miR-6823-5p, hsa-miR-4270, hsa-miR-429, hsa-miR-4743-5p, hsa-miR-548f-5p, hsa-miR-4257, hsa-miR-6825-5p, hsa-miR-130a-3p, hsa-miR-147a, hsa-miR-6751-3p, hsa-miR-6865-5p, hsa-miR-92a-3p, hsa-miR-3133, hsa-miR-509-5p, hsa-miR-5698, hsa-miR-874-3p, hsa-miR-106b-5p, hsa-miR-370-3p, hsa-miR-382-3p, hsa-miR-99b-5p, hsa-miR-20a-5p, hsa-miR-655-3p,
hsa-miR-920, hsa-miR-526b-3p, hsa-miR-6891-5p, hsa-miR-3934-3p, hsa-miR-335-5p, hsa-miR-30a-3p, hsa-miR-4795-5p, hsa-miR-4498, hsa-miR-374b-5p, hsa-miR-5001-5p, hsa-miR-7159-3p, hsa-miR-4300, hsa-miR-765, hsa-miR-370-5p, hsa-miR-6780b-5p, hsa-miR-6511a-5p, hsa-miR-6787-5p, hsa-miR-221-5p, hsa-miR-6754-5p, hsa-miR-4712-5p, hsa-miR-33a-3p, hsa-miR-548g-5p, hsa-miR-4516, hsa-miR-149-5p, hsa-miR-4773,
hsa-miR-6758-5p, hsa-miR-4271, hsa-miR-548s, hsa-miR-4508, hsa-miR-548aj-5p, hsa-miR-424-5p, hsa-miR-4793-5p, hsa-miR-6847-5p, hsa-miR-574-5p, hsa-miR-1193, hsa-miR-4690-5p, hsa-miR-3928-3p, hsa-miR-4765, hsa-miR-1910-3p, hsa-miR-17-3p, hsa-miR-3659, hsa-miR-518a-5p, hsa-miR-548o-3p, hsa-miR-6815-5p, hsa-miR-4772-3p, hsa-miR-4999-5p, hsa-miR-6090, hsa-miR-30e-3p, hsa-miR-363-5p, hsa-miR-6750-5p,
hsa-miR-3974, hsa-miR-4753-5p, hsa-miR-6783-5p, hsa-miR-3650, hsa-miR-15b-5p, hsa-miR-369-3p, hsa-miR-3926, hsa-miR-4708-3p, hsa-miR-6893-5p, hsa-miR-4527, hsa-miR-6811-5p, hsa-miR-6741-5p, hsa-miR-374a-5p, hsa-miR-5692a, hsa-miR-4511, hsa-miR-4312, hsa-miR-644a, hsa-miR-4723-5p, hsa-miR-374c-3p, hsa-miR-4418, hsa-miR-4799-3p, hsa-miR-17-5p, hsa-miR-877-3p, hsa-miR-5591-5p, hsa-miR-6737-5p,
hsa-miR-6819-5p, hsa-miR-6867-5p, hsa-miR-4718, hsa-miR-4434, hsa-miR-519d-3p, hsa-miR-6790-5p, hsa-miR-296-3p, hsa-miR-1323, hsa-miR-93-5p, hsa-miR-4747-5p, hsa-miR-4303, hsa-miR-6812-5p, hsa-miR-4710, hsa-miR-4428, hsa-miR-509-3-5p, hsa-miR-449c-5p, hsa-miR-5008-5p, hsa-miR-4651, hsa-miR-30d-3p, hsa-miR-24-3p, hsa-miR-2682-5p, hsa-miR-5588-5p, hsa-miR-548x-5p, hsa-miR-3121-3p, hsa-miR-20b-5p,
hsa-let-7b-5p, hsa-miR-4492, hsa-miR-335-3p, hsa-miR-770-5p, hsa-miR-301b-3p, hsa-miR-125a-3p, hsa-miR-4781-5p, hsa-miR-5703, hsa-miR-132-3p, hsa-miR-5692c, hsa-miR-4762-3p, hsa-miR-3609, hsa-miR-4695-5p, hsa-miR-6870-5p, hsa-miR-29a-3p, hsa-miR-130b-3p, hsa-miR-6838-5p, hsa-miR-34b-5p, hsa-miR-548q, hsa-miR-4779, hsa-miR-744-5p, hsa-miR-4533, hsa-miR-5787, hsa-miR-3157-3p, hsa-miR-3942-3p,
hsa-miR-200c-3p, hsa-miR-2276-3p, hsa-miR-4534, hsa-miR-7155-5p, hsa-miR-4731-5p, hsa-miR-520h, hsa-miR-552-3p, hsa-miR-548k, hsa-miR-34c-5p, hsa-miR-4284, hsa-miR-548b-3p, hsa-miR-4441, hsa-miR-3622b-5p, hsa-miR-5583-5p, hsa-miR-4482-3p, hsa-miR-4725-3p, hsa-miR-497-5p, hsa-miR-19b-3p, hsa-miR-3621, hsa-miR-6511b-5p, hsa-miR-6886-3p, hsa-miR-5692b, hsa-miR-409-3p, hsa-miR-195-5p, hsa-miR-455-3p,
hsa-miR-4716-3p, hsa-miR-342-5p, hsa-miR-3142, hsa-miR-4505, hsa-miR-4295, hsa-miR-3666, hsa-miR-7154-3p, hsa-miR-8062, hsa-miR-7106-5p, hsa-miR-519a-3p, hsa-miR-548n, hsa-miR-940, hsa-miR-4658, hsa-miR-8073, hsa-miR-4720-5p, hsa-miR-185-3p, hsa-miR-6770-5p, hsa-miR-7111-5p, hsa-miR-6726-5p, hsa-miR-6808-5p, hsa-miR-200b-3p, hsa-miR-10b-5p, hsa-miR-3915, hsa-miR-4518, hsa-miR-5196-5p,
hsa-miR-1245b-5p, hsa-miR-1468-3p, hsa-miR-6880-5p, hsa-miR-6894-5p, hsa-miR-1286, hsa-miR-3173-3p, hsa-miR-1915-5p, hsa-miR-576-5p, hsa-miR-3677-5p
